# Protein Synthesis: Tyrosine

Organism: Homo sapiens
Source: PathWhiz, Enrichment Map gene sets

Genes (80):
RPS17, RPL32, RPL35A, RPS27, RPS10, RPL17, RPL11, RPS29, RPS4X, RPS14, RPL4, RPL8, RPL10, RPL13A, RPL41, RPL36A, RPL38, RPL13, RPS9, RPS19, RPL29, RACK1, RPL18, RPL19, RPL3,
RPL10A, RPL36, RPS12, RPL18A, RPL14, RPL15, RPL6, RPL27A, RPS18, RPS23, RPL28, RPS11, RPS15, RPS6, RPL37A, RPL7A, RPS3, RPS25, RPL21, RPL12, RPLP0, RPS7, RPS28, RPL27, RPS2,
RPL7, RPSA, RPS8, RPL30, RPL5, RPL35, RPLP2, YARS1, RPL39, UBA52, RPS26, RPS16, FAU, RPS24, RPS13, RPS15A, RPL9P8, RPL34, RPS5, RPLP1, RPS21, RPL31, RPL24, RPL37, RPS20,
RPS3A, RPL23A, RPL23, RPL26, RPL22

Identifier: PW120527
